Organism: Homo sapiens
Source: ChEA3 tissue library, lymphatic
Content: genes co-expressed with the factor in samples of this tissue

Co-expressed genes (300):
TAPBP, HCFC1, CCDC97, CRACR2A, PCIF1, ZNF142, TTC31, MOB3A, DOCK2, DPF2, CCDC142, SPDYE8, AC013264.1, MRTFA, CLEC16A, SPDYE9, DCAF11, GIT2, PIK3CD, HSH2D, SPDYE11, SELPLG, TGOLN2, IRF9, FGD3,
RP11-927P21.7, KCTD7, TMEM229B, GPR132, IL12RB1, RAC2, FAM120B, NLRC3, ZKSCAN8, HIF1AN, UBE3B, TEC, MAML1, PREX1, PSD4, MYO1G, PTK2B, WWP2, SPDYE21, PTPN7, SRCAP, IKBKE, GPR68, RNF4, RBM14,
SLFN12L, RPUSD3, STXBP2, SIGLEC7, ZNF16, NCR1, INPP5B, RORC, PLEKHM1P1, LSP1, CEP72, CELF2, STAG3L3, PRAM1, AK3P5, KCNAB2, HPS3, UCP2, IL16, LPXN, ADAM8, SH2D1B, IL2RG, TMC6, HELZ,
AP1G2, STK17B, TMIGD2, IGHEP2, AC254944.1, CENPCP1, TXK, NCR2, AC141586.5, WDFY2, CD300C, B3GALT4, STK10, ARHGEF6, RPS6KA5, SLA, ZSCAN25, CD96, DOCK8, TOR1A, NCR3, CTD-3214H19.4, PTGDR, ARHGAP9, SLC25A35,
GOT2P3, INPP5D, RP11-615J4.4, RP11-5N19.3, STAMBPL1, TYRO3P, RP11-452D12.1, CD53, PIGS, DUSP18, LAT2, MAST3, CRYBG2, NRM, MYD88, TEX30, BCAS1, ZNF497, YWHAZ, POLH, SCYL3, RP11-295B17.6, STN1, MYO1F, PI4KB,
TAPBPL, LBHD1, ENTPD1, UBIAD1, TBC1D31, MFNG, CYB561D2, NPRL2, FNDC9, ELOVL6, BIN2, CENPL, SF3A3P2, NPIPB9, BMAL1, VTI1A, ADCY7, AP1M1, RP11-420H19.3, HLA-H, POC1B, TRAPPC11, CYBC1, CD58, TAP1,
ATF7IP2, PIGO, RP11-705C15.2, EMBP1, KAT7, IL32, SLC35D1, CORO1A, ACP6, NUTM2G, SPN, NCOA2, ABHD15, AC092881.1, IRF5, NCF4, HLA-C, PIM2, CH17-431G21.1, KIT, UNC13D, PPCDC, DPF3, SUSD6, ATP8B4,
POU6F2, RP4-742C19.12, TMEM94, NBPF2P, EXOC2, ANKRD44, CASP9, EDC3, DAZAP2, CKLF-CMTM1, ZFP36L1, SHKBP1, SLC37A1, C1GALT1, RAPGEF6, TOMM20P2, LCP1, METTL22, ALG12, LINGO4, ID2, ZBTB16, PRH1, ARSA, ABHD13,
HPS1, TOGARAM2, PIK3R5, ATG13, RPA2, STAT1, IRF1, PTPRCAP, RASSF5, SLF1, EYA3, ACTG1P11, ACTG1P2, MARS2, DRG2, MPZL3, OSM, RP11-217O12.1, AC096582.9, TRGV7, IL4I1, B3GALT5, INSYN2B, NOTCH2NLA, NMUR1,
UPK3BP1, SLC35A4, KRT86, ABCC10, SLC35G6, SLC61A1, ATF7IP, KRT8P33, FIBP, B9D2, EXOSC3P1, DCLRE1C, CXCR6, CATSPER1, PHB1P9, TRGV9, EPSTI1, PSME2P2, DTX2, COL4A4, CD40LG, RP11-599B13.6, GVINP1, RAF1, RP11-12M9.4,
ACTB, RBPJ, STAP1, KRT81, IST1, SLC35F6, RUNX2, TYK2, IFITM1, ZNF526, SLC4A10, TADA1, CD82, GAB3, NOD2, PTPN22, EPS15L1, RP11-460E7.8, PIGV, PIGM, RIPK3, CCND2, CD52, RP11-974F13.5, BACC1,
SLC25A5P1, STAT4, LST1, KLHL28, TMEM40, GBP5, MAPKAPK3, STIM1, KRT83, ZNF764, JAGN1, RABIF, SEPSECS, DGLUCY, CCR6, STK26, RP11-1094M14.7, SPHK2, CALHM2, WRAP53, SLC25A40, TINF2, SH3BGRL3, EFCAB8, LRRTM4

Transcription factor: ZNF687 (zinc finger protein 687)
